# defense response to virus

Organism: Gallus gallus
Source: Gene Ontology annotations
Aspect: biological process
Evidence codes: IBA biological aspect of ancestor; IDA direct assay; IEA electronic annotation; ISS sequence or structural similarity; NAS non-traceable author statement

Reactions triggered in response to the presence of a virus that act to protect the cell or organism.

Genes annotated directly (7):
- IFNL3A (interferon lambda 3): involved in, IDA PMID:24371053; IEA; IBA
- IFNLR1 (interferon lambda receptor 1): involved in, IDA PMID:24371053
- OASL (2'-5'-oligoadenylate synthetase like): involved in, NAS in interaction with taxon 11082 PMID:23094584
- RNF5 (ring finger protein 5): involved in, ISS
- RSAD2 (radical S-adenosyl methionine domain containing 2): involved in, IEA; IBA
- SAMHD1 (SAM and HD domain containing deoxynucleoside triphosphate triphosphohydrolase 1): involved in, ISS; IBA
- TMEM173 (transmembrane protein 173): involved in, IBA; IEA; ISS

Genes annotated directly: involved in, IEA (40):
- ATG7 (autophagy related 7)
- PLSCR1 (phospholipid scramblase 1)
- IRF7 (interferon regulatory factor 7)
- STAT4 (signal transducer and activator of transcription 4)
- DHX15 (DEAH-box helicase 15)
- TICAM1 (toll like receptor adaptor molecule 1)
- BNIP3 (BCL2 interacting protein 3)
- SETD2 (SET domain containing 2)
- TRIM25 (tripartite motif containing 25)
- BCL2 (BCL2 apoptosis regulator)
- NLRC5 (NLR family CARD domain containing 5)
- NFKBIZ (NFKB inhibitor zeta)
- DDIT4 (DNA damage inducible transcript 4)
- IRF5 (interferon regulatory factor 5)
- MAP3K14 (mitogen-activated protein kinase kinase kinase 14)
- G3BP1 (G3BP stress granule assembly factor 1)
- TRIM65 (tripartite motif containing 65)
- TRIM47 (tripartite motif containing 47)
- MYD88 (MYD88 innate immune signal transduction adaptor)
- HYAL2 (hyaluronidase 2)
- TLR3 (toll like receptor 3)
- STAT1 (signal transducer and activator of transcription 1)
- CGAS (cyclic GMP-AMP synthase)
- ZNFX1 (zinc finger NFX1-type containing 1)
- STAT2 (signal transducer and activator of transcription 2)
- SKP2 (S-phase kinase associated protein 2)
- BCL2L1 (BCL2 like 1)
- NDUFAF4 (NADH:ubiquinone oxidoreductase complex assembly factor 4)
- NCBP3 (nuclear cap binding subunit 3)
- MOV10 (Mov10 RISC complex RNA helicase)
- IRF1 (interferon regulatory factor 1)
- PLA2G10 (phospholipase A2 group X)
- OPRK1 (opioid receptor kappa 1)
- RNASEL (ribonuclease L)
- EIF2AK2 (eukaryotic translation initiation factor 2 alpha kinase 2)
- CNOT7 (CCR4-NOT transcription complex subunit 7)
- IFIH1 (interferon induced with helicase C domain 1)
- FADD (Fas associated via death domain)
- MLKL (mixed lineage kinase domain like pseudokinase)
- A0A8V1AEI1

Genes annotated directly: involved in, IBA (4):
MX1 A0A8V0ZER3 AICDA PRF1

Further genes annotated to more specific terms (32):
AKAP1, ATAD3B, CHMP3, DHX58, IFNW1, INFG, KAT2A, MARCHF2, MID2, MORC4, MYO1F, OTUD4, PBLD, PDE12, PHB2, PML, PMLL, SENP7, SERINC3, SMARCA5, TMEM120A, TRAF6, TRIM14, TRIM28, TRIM32,
TRIM35, TRIM8, UAP1, UBL7, USP20, USP44, ZDHHC1

Identifier: GO:0051607
Synonyms: antiviral response; defence response to virus; defense response to viruses
Parent terms: is a defense response; is a response to virus
Child terms with annotated genes: suppression of viral release by host (10); antiviral innate immune response (36)
